carnosine metabolic process
Canis lupus familiaris, Gene Ontology annotations

The chemical reactions and pathways involving the dipeptide beta-alanyl-L-histidine (carnosine).

Identifier: GO:0035498
Synonyms: carnosine metabolism
Parent terms: is a amino acid metabolic process; is a carboxylic acid metabolic process
Child terms with annotated genes: carnosine biosynthetic process (1)
Aspect: biological process
Evidence codes: IBA biological aspect of ancestor; IEA electronic annotation

Genes annotated directly (1):
- CARNMT1 (carnosine N-methyltransferase 1): involved in, IBA; IEA

Further genes annotated to more specific terms (1):
- CARNS1 (carnosine synthase 1)
